CEBPA
Homo sapiens, Enrichr library Enrichr Submissions TF-Gene Coocurrence

Set type: genes that most often occur with a transcription factor in gene lists submitted by users
Resource: http://amp.pharm.mssm.edu/Enrichr

Genes (299):
ABCA1 ACSL1 ADM ADRB2 AHNAK ALDH1A1 ALDH2 ANGPTL4 ANPEP ANXA1 ANXA2 APOE APP ARL4C ATF3 AURKB B2M BASP1 BCL2 BCL3 BCL6 BHLHE40 BTG1 BTG2 C1QA
C1QB C1QC C3 CA2 CAT CAV1 CCL2 CCN1 CCN2 CCND1 CCND2 CD14 CD36 CD44 CD68 CD74 CD9 CDH1 CDKN1A CEBPB CEBPD CELSR1 CFD CHEK2 CITED2
CLU COL1A1 CORO1A COTL1 CREG1 CRIP1 CSF1R CST3 CSTB CTDSP2 CTSB CTSC CTSD CTSH CTSS CTSZ CXCL10 CXCL12 CXCL2 CXCR4 CYP1B1 DBP DDIT4 DDR2 DGAT2
DHRS3 DLC1 DNPEP DPYSL2 DRAM1 DUSP1 DUSP4 DUSP5 DUSP6 EDN1 EFNA1 EGR1 EGR2 EMP1 EPAS1 EPHX1 ERRFI1 ETS1 ETS2 F3 FABP5 FADS1 FANCA FASN FCER1G
FCGRT FGFR3 FHL2 FN1 FOS FOSB FOSL1 FOSL2 FOXO1 FOXO3 FTH1 G0S2 GADD45A GADD45B GADD45G GATA2 GATA3 GBP2 GDF15 GHR GJA1 GLRX GLUL GPNMB GPX1
GPX3 GRN GSN HCK HECA HES1 HHEX HIF1A HMOX1 HOOK1 HOOK2 HPGD HSPA1A HSPA8 HSPB1 HTRA1 ICAM1 ID1 ID2 ID3 IDH1 IER3 IFITM3 IGF1 IGFBP2
IGFBP3 IGFBP4 IGFBP7 INSIG1 IRF1 IRF7 IRF8 IRS2 ITGB2 ITGB5 ITM2C JUN JUNB JUND KCTD12 KLF2 KLF4 KLF6 LAPTM5 LCN2 LCP1 LDHA LGALS1 LGALS3 LGALS3BP
LGMN LMNA LMO2 LPL LRIG1 LRP1 LSP1 LY6E MAF MAFB MAFF MGLL MGST1 MMP9 MPEG1 MRTFA MT2A MYC NCOA3 NDRG1 NFE2L2 NFIL3 NFKBIA NOTCH1 NR3C1
NR4A1 NRP1 NUPR1 PCDHB16 PDK4 PFKFB3 PHGDH PHLDA1 PIK3R1 PIM1 PKN1 PLAC8 PLAU PLIN2 PLPP3 PLTP PNP POLR2D PPARG PRG2 PRKCD PRKCH PRKCSH PRNP PSMB8
PTGS2 PTP4A3 PTPN6 PTPRC PTPRF PXDN PYGL RAC2 RGCC RGS2 RHOB RUNX1 RXRA S100A10 S100A4 S100A6 S100A8 S100A9 SAT1 SDC1 SDC4 SELENOP SERPINB8 SERPINE1 SERPINE2
SERPINF1 SGK1 SLC1A5 SLC40A1 SMAD3 SOAT2 SOCS2 SOCS3 SOX4 SOX9 SPARC SPI1 SPP1 SQSTM1 SREBF1 STAT1 STAT3 SULF2 SYK TGFBI TGFBR2 TGM2 THBD THBS1 TIMP1
TIMP2 TIMP3 TINAGL1 TNFAIP2 TNFAIP3 TNFRSF1A TNS1 TRAF3 TRIB1 TSC22D3 TSPO TUBB6 TXNIP TYROBP UCP2 VEGFA VIM VSIG2 XBP1 ZBTB16 ZFP36 ZFP36L1 ZFP36L2 ZMIZ1
